Organism: Homo sapiens
Source: Orphanet rare diseases and associated genes

Associated genes (1):
- NPM1 (nucleophosmin 1): disease-causing somatic mutation(s), PMID:19357394 PMID:23301224

Disease: Acute myeloid leukemia with NPM1 somatic mutations
A subtype of acute myeloid leukemia with recurrent genetic abnormalities characterized by leukocytosis, thrombocytosis and nonspecific symptoms related to ineffective hematopoiesis (fatigue, bleeding and bruising, recurrent infections, bone pain), with frequent extramedullary involvement typically presenting as gingival hyperplasia and lymphadenopathy. The disease is characterized by clonal proliferation of myeloid blasts harboring mutations of the NPM1 gene in the bone marrow, blood and other tissues. It is associated with multilineage dysplasia, involving the myeloid, monocytic, erythroid, and megakaryocytic cell lineages.
Identifier: ORPHA:402026
Parent terms: is a Acute myeloid leukemia with recurrent genetic anomaly
